# telomerase catalytic core complex

Organism: Xenopus laevis
Source: Gene Ontology annotations
Aspect: cellular component
Evidence codes: IEA electronic annotation

The minimal catalytic core of telomerase is a ribonucleoprotein complex composed of a catalytic reverse transcriptase subunit and an RNA subunit that provides the template for telomeric DNA addition.

Genes annotated directly (1):
- tert.L (telomerase reverse transcriptase L homeolog): part of, IEA

Identifier: GO:0000333
Parent terms: is a telomerase holoenzyme complex; is a transferase complex, transferring phosphorus-containing groups
